MAJOR AFFECTIVE DISORDER 4
Homo sapiens, DisGeNET, all sources

UMLS: C1970943
Class: Mental or Behavioral Dysfunction

Score 0.1 to 0.3 (25):
COMT SLC25A4 ARVCF ATP2A2 CHRNA7 CLCN4 DNMT3A FLI1 GP1BB MECP2 POLG RPS6KA3 RREB1 SMPD1 TBX1 HIRA UFD1 USP8 SEC24C POLG2 RRM2B TWNK CDH23 FA2H JMJD1C

Score below 0.1, mostly text-mined (135):
TH, DRD3, BDNF, MAOA, HTR2A, SLC6A4, DRD2, DRD4, ERDA1, DAO, PLA2G1B, S100B, TCF4, BRD1, TPH2, DDC, DRD1, GABRA5, GRM3, HTR1F, HTR2C, HTR3A, KCNN3, MAFD1, MAFD2,
PFKL, SLC6A3, YWHAZ, HTR3B, CLOCK, DISC1, GPRC5D, GPRC5C, DTNBP1, PLB1, DGKH, MAFD4, MAFD6, TSNAX-DISC1, ADARB1, ADORA1, ADRB2, GRK3, AGT, ANK3, BMAL1, ATP1A3, ATP1B3, CACNA1C, CD36,
CRH, ACE, DLX4, DRD5, EIF4EBP1, ERBB4, EVC, F2R, FAT1, GABRB3, GAD1, GNAZ, UTS2R, MCHR1, GRIA3, GSK3B, NRG1, HTR6, HTR7, IGF1, IGFBP2, IMPA2, ITGA9, KCNQ2, NCAM1,
NOTCH4, P2RX7, PIP4K2A, PLA2G2A, PLA2G4A, SSTR5, VAMP2, VAMP7, TACR1, TNF, TPH1, TRPM2, WFS1, NR4A3, SLC14A2, FZD4, PLA2G6, PLA2G10, NR1I2, PER3, HIP1R, DCLK1, MAGI1, GPR50, VAMP3,
ABCG1, MAGI2, NR1H4, HMGXB4, TOM1, UTS2, VWA8, MLC1, CUX2, SYNE1, LPAR3, PRPF6, DISC2, GPR78, BFAR, PBRM1, PACC1, IMPACT, LGR6, SLC52A2, NPL, MCHR2, SHANK3, CHRFAM7A, MRGPRX3,
MRGPRX4, GPR151, PWAR1, OXER1, GPRC6A, MRGPRX1, DAOA, DAOA-AS1, VN1R17P, GPR166P
